# mmu-miR-872-5p

Organism: Mus musculus
Source: DIANA-TarBase v9

Targets supported by HITS-CLIP (289):
Aars1, Abi1, Actr10, Actr1a, Adam10, Adipor1, Adnp, Ahcyl2, Alkbh8, Ank, Anp32b, Antxr2, Ap1ar, Apaf1, Arhgap19, Arhgap4, Arhgef40, Armh3, Arpc1b, Arrb1, Arrdc1, Art1, Atad5, Atp8b4, Atp9b,
B230219D22Rik, B3gnt7, Baz1a, Bcar3, Bcl2l1, Bdh1, Birc6, Bltp2, Bsg, C1galt1, Capza1, Casd1, Ccnd1, Ccnt1, Cct6a, Cd53, Cd84, Cd99l2, Cdc26, Celf2, Cep120, Cep170, Cep57, Chd1l, Chd4,
Chd7, Chpf2, Cic, Ckm, Clasp1, Cnst, Cntrl, Cpeb4, Cpt1a, Ctnna1, Ctnnb1, Ctnnbl1, Ctnnd1, Ctsl, Cul2, D5Ertd579e, Daam1, Dcaf7, Dennd5a, Dusp11, Dync1h1, Eif4g1, Eif5b, Eprs1, Etf1,
Fbxo45, Fchsd2, Filip1, Fli1, Flii, Fmn1, Fnip2, Foxj3, Foxn2, Frmd4a, Fry, Ftsj1, Fubp1, Fus, Gas7, Gata6, Gm21988, Gna13, Gpnmb, Hapstr1, Harbi1, Hcfc1, Helb, Herc1, Hexa,
Ica1, Igf1, Igsf8, Igtp, Insr, Ints1, Iqgap2, Irf2bpl, Itgav, Itsn2, Jmjd1c, Jun, Kantr, Kat7, Kcnb1, Kdm2a, Klf6, Kmt2a, Kmt2d, Kpna1, L2hgdh, Lancl2, Larp4b, Lclat1, Lman2l,
Lmo7, Lmtk2, Macf1, Maf, Magt1, Marf1, Mbnl1, Mcl1, Mdm4, Med17, Med24, Med6, Mmp13, Mrps18c, Mrtfb, Ms4a14, Mtmr10, Mtss1, Mvp, Myc, Myh9, Myo1e, Myo7a, Mypn, Nav1,
Nbr1, Ncoa3, Ndfip2, Ndufs7, Nfia, Nfic, Nherf4, Npat, Npc1, Nucks1, Ogdh, Opa1, Oxct1, Papola, Pbx2, Pdia4, Pdlim5, Pdzd8, Peak1, Pgpep1, Phf10, Pigw, Pip5k1b, Pitpna, Plxna1,
Plxnb2, Pofut1, Poglut1, Polr2b, Pomk, Pon3, Pou2f1, Ppig, Ppp1r12a, Ppp1r9a, Ppp2ca, Ppp3cb, Prdm1, Prkacb, Prkar2a, Ptpn4, Ptprb, Ptprj, Qsox1, Rab1b, Rad23b, Ranbp2, Rapgef5, Rc3h2, Rnasek,
Rnf11, Rnf180, Rnf213, Rnf38, Rora, Rptor, Rreb1, Rtn4, Sbf2, Septin11, Setd2, Sf3b3, Sft2d2, Slc16a1, Slc26a2, Slc2a1, Slc35f6, Slc36a4, Slc38a12, Slc6a6, Sltm, Slx9, Smg1, Snx18, Snx5,
Spcs2, Spred3, Sptb, Srgap3, Srrm2, Srsf7, Ssh2, Stam2, Stk38, Strip2, Strn3, Sucla2, Supt16, Synj2, Synrg, Taok1, Tfeb, Tfrc, Tgs1, Thoc1, Tial1, Tigar, Tln1, Tmem106a, Tmem167,
Tmem170b, Tmem68, Tmf1, Tmod1, Tnpo2, Tnrc6b, Tnrc6c, Tns1, Tor1aip1, Tram1, Trim8, Trio, Trp63, Trpc4ap, Tut7, Tyrobp, U2surp, Ubr2, Uhmk1, Usp1, Usp9x, Vars2, Virma, Vps13a, Wipf1,
Yap1, Ywhab, Zbtb20, Zcchc24, Zfhx2, Zfp217, Zfp280d, Zfp292, Zfp598, Zfp68, Zfp91, Zfp943, Zim1, Zmat3

Targets supported by qCLASH (2):
- Plp2rt (proteolipid protein 2, retrotransposed)
- mt-Nd4 (NADH dehydrogenase 4, mitochondrial)
